GO term: 5'-(N(7)-methylguanosine 5'-triphospho)-[mRNA] hydrolase activity
Species: Dictyostelium discoideum
Database: Gene Ontology annotations
Description: Catalysis of the reaction: a 5'-end (N7-methyl 5'-triphosphoguanosine)-ribonucleoside in mRNA + H2O = a 5'-end phospho-ribonucleoside in mRNA + N7-methyl-GDP + H+.
Identifier: GO:0140933
Synonyms: m(7)GpppN-mRNA hydrolase activity
Parent terms: is a pyrophosphatase activity
Aspect: molecular function
Evidence codes: IBA biological aspect of ancestor; IEA electronic annotation

Genes annotated directly (4):
- dcp2 (mRNA-decapping enzyme 2): enables, IEA; IBA
- DDB_G0273137 (hypothetical protein): enables, IEA; IBA
- DDB_G0273617 (hypothetical protein): enables, IEA; IBA
- DDB_G0285539 (NUDIX hydrolase family protein): enables, IEA
